hyperventilation
Mus musculus, Mouse Genome Informatics, Mammalian Phenotype annotations of single-gene genotypes

a state in which there is a increased amount of air entering the pulmonary alveoli (increased alveolar ventilation), which causes an decrease in arterial carbon dioxide level

Identifier: MP:0002320
Synonyms: increased alveolar ventilation
Parent terms: is a increased pulmonary ventilation

Genes whose perturbation gives this phenotype (1):
- Epo (erythropoietin): Epo<Tg(TAg/Epo)134.3LCPjr>/Epo<Tg(TAg/Epo)134.3LCPjr> PMID:15878311
